glycolipid biosynthetic process
Arabidopsis thaliana, Gene Ontology annotations

The chemical reactions and pathways resulting in the formation of glycolipid, a class of 1,2-di-O-acylglycerols joined at oxygen 3 by a glycosidic linkage to a carbohydrate part (usually a mono-, di- or tri-saccharide).

Identifier: GO:0009247
Synonyms: glycolipid anabolism; glycolipid biosynthesis; glycolipid formation; glycolipid synthesis
Parent terms: is a glycolipid metabolic process; is a lipid biosynthetic process; is a carbohydrate derivative biosynthetic process
Child terms with annotated genes: GPI anchor biosynthetic process (22); glycosphingolipid biosynthetic process (2); lipid A biosynthetic process (10); galactolipid biosynthetic process (13); Kdo2-lipid A biosynthetic process (1); dolichol phosphate mannose biosynthetic process (3)
Aspect: biological process
Evidence codes: IBA biological aspect of ancestor; IDA direct assay; IEA electronic annotation; IMP mutant phenotype

Genes annotated directly (8):
- AT5G39410 (Saccharopine dehydrogenase): involved in, IBA
- DGD2 (digalactosyl diacylglycerol deficient 2): acts upstream of or within, IDA PMID:11696551
- MGD1 (monogalactosyl diacylglycerol synthase 1): acts upstream of or within, IDA PMID:11553816 | involved in, IEA
- MGD2 (monogalactosyldiacylglycerol synthase 2): involved in, IEA
- MGDC (monogalactosyldiacylglycerol synthase type C): involved in, IEA
- NPC5 (non-specific phospholipase C5): acts upstream of or within, IMP PMID:18564386
- SQD1 (sulfoquinovosyldiacylglycerol 1): acts upstream of or within, IDA PMID:11073956 | involved in, IBA
- SQD2 (sulfoquinovosyldiacylglycerol 2): acts upstream of or within, IDA PMID:11960029 | involved in, IBA

Further genes annotated to more specific terms (46):
- ARV1 (ARV1 family protein)
- ARV2 (Arv1-like protein)
- AT1G11880 (transferases, transferring hexosyl groups)
- AT1G16040 (phosphatidylinositol-glycan biosynthesis class F-like protein)
- AT1G16560 (Per1-like family protein)
- AT1G53710 (Calcineurin-like metallo-phosphoesterase superfamily protein)
- AT1G56190 (Phosphoglycerate kinase family protein)
- AT1G61280 (Phosphatidylinositol N-acetylglucosaminyltransferase, GPI19/PIG-P subunit)
- AT1G63110 (GPI transamidase subunit PIG-U)
- AT2G19880 (Nucleotide-diphospho-sugar transferases superfamily protein)
- AT2G22530 (Alkaline-phosphatase-like family protein)
- AT2G48030 (DNAse I-like superfamily protein)
- AT3G01380 (sulfatase and phosphatidylinositolglycan class N domain-containing protein)
- AT3G21530 (DNAse I-like superfamily protein)
- AT3G57170 (N-acetylglucosaminyl transferase component family protein / Gpi1 family protein)
- AT4G17910 (transferases, transferring acyl groups)
- AT4G35530 (phosphatidylinositolglycan-like protein)
- AT5G14850 (Alg9-like mannosyltransferase family)
- AT5G17250 (Alkaline-phosphatase-like family protein)
- AT5G46850 (phosphatidylinositol-glycan biosynthesis class X-like protein)
- AT5G62130 (Per1-like family protein)
- DGD1 (UDP-Glycosyltransferase superfamily protein)
- DGS1 (dgd1 suppressor 1)
- DPMS1 (Nucleotide-diphospho-sugar transferases superfamily protein)
- DPMS2 (dolichol phosphate-mannose biosynthesis regulatory protein-like protein)
- DPMS3 (dolichol-phosphate mannosyltransferase-like protein)
- EPC1 (Nucleotide-diphospho-sugar transferases superfamily protein)
- KDTA (KDO transferase A)
- LPLAT1 (MBOAT (membrane bound O-acyl transferase) family protein)
- LPLAT2 (MBOAT (membrane bound O-acyl transferase) family protein)
- LpxB (transferases, transferring glycosyl groups)
- LpxC1 (UDP-3-O-acyl N-acetylglycosamine deacetylase family protein)
- LpxC2 (UDP-3-O-acyl N-acetylglycosamine deacetylase family protein)
- LpxC3 (UDP-3-O-acyl N-acetylglycosamine deacetylase family protein)
- LpxC4 (UDP-3-O-acyl N-acetylglycosamine deacetylase family protein)
- LpxC5 (UDP-3-O-acyl N-acetylglycosamine deacetylase family protein)
- LpxD1 (Trimeric LpxA-like enzymes superfamily protein)
- LpxD2 (Trimeric LpxA-like enzymes superfamily protein)
- LpxK (tetraacyldisaccharide 4'-kinase family protein)
- PAH1 (Lipin family protein)
- PAH2 (phosphatidic acid phosphohydrolase 2)
- PGK1 (phosphoglycerate kinase 1)
- PLDP2 (phospholipase D P2)
- PNT1 (mannosyltransferase family protein)
- SETH1 (phosphatidylinositolglycan synthase family protein)
- SETH2 (UDP-Glycosyltransferase superfamily protein)
